abolished alpha,alpha-trehalase activity
Schizosaccharomyces pombe, PomBase single-locus phenotype annotations

A molecular function phenotype in which alpha,alpha-trehalase activity is absent.

Identifier: FYPO:0003463
Synonyms: abolished neutral trehalase activity; alpha,alpha-trehalase activity abolished
Parent terms: is a abolished catalytic activity; is a abnormal alpha,alpha-trehalase activity

Genes whose perturbation gives this phenotype (1):
- ntp1 (alpha,alpha-trehalase Ntp1): ntp1-S51A (amino_acid_mutation, Not assayed or wild type, Enzyme assay data) PMID:15965643; ntp1-S71A (amino_acid_mutation, Not assayed or wild type, Enzyme assay data) PMID:15965643; ntp1-S6A (amino_acid_mutation, Not assayed or wild type, Enzyme assay data) PMID:15965643
